# 15790779-Table2

Organism: Homo sapiens
Source: Harmonizome dataset GeneSigDB Published Gene Signatures
Set type: PubMedID
Association: gene-PubMedID associations by PubMedID of publication reporting gene signature
Measurement: association by data aggregation

Genes (46):
RPS16 EEF1A1 RPS3A TIMP1 NNMT RPS12 RPS13 RPL15 TPT1 TMSB4X RPL3 RPS3 MYL6 DSTN TPI1 RPL14 RPS7 TAGLN TGFBI RPS27 RPL39 RPL19 RPL10A RPL37A RPS14
RPS9 RPL32 RPLP2 RPL34 IGFBP7 RPL18A RPS11 CCN2 GAPDH LDHA HSPB1 HSPA8 FTH1 RPS15A VIM ANXA2 RPL38 S100A6 ACTG1 COL1A1 RPL28

Study: PMID:15790779
Link: http://genesigdb.org/genesigdb/signaturedetail.jsp?signatureId=15790779-Table2
